Organism: Homo sapiens
Source: miEAA, miRWalk GO mature

microRNAs (140):
hsa-miR-93-3p, hsa-miR-1287-5p, hsa-miR-744-5p, hsa-miR-92b-3p, hsa-miR-320b, hsa-miR-29a-3p, hsa-miR-1226-5p, hsa-miR-146a-5p, hsa-miR-425-5p, hsa-miR-19b-3p, hsa-miR-19a-3p, hsa-miR-26b-5p, hsa-miR-146b-5p, hsa-miR-30a-3p, hsa-miR-101-3p, hsa-miR-7-5p, hsa-miR-33a-5p, hsa-miR-99a-5p, hsa-miR-663a, hsa-miR-125a-5p, hsa-miR-18a-5p, hsa-miR-192-5p, hsa-miR-335-5p, hsa-miR-34b-5p, hsa-let-7a-5p,
hsa-miR-1296-5p, hsa-miR-503-5p, hsa-miR-92a-1-5p, hsa-miR-149-5p, hsa-miR-330-5p, hsa-miR-222-3p, hsa-miR-195-5p, hsa-miR-125b-5p, hsa-miR-29c-3p, hsa-miR-181a-5p, hsa-miR-218-5p, hsa-miR-103a-3p, hsa-miR-100-5p, hsa-miR-200a-3p, hsa-miR-30e-5p, hsa-let-7i, hsa-miR-340-5p, hsa-miR-148a-3p, hsa-miR-151a-5p, hsa-let-7f-5p, hsa-miR-484, hsa-miR-497-5p, hsa-miR-328-3p, hsa-miR-27b-3p, hsa-miR-31-5p,
hsa-miR-221-3p, hsa-miR-423-3p, hsa-miR-296-3p, hsa-miR-106b-5p, hsa-miR-18a-3p, hsa-miR-1226-3p, hsa-miR-215-5p, hsa-miR-373-3p, hsa-miR-28-5p, hsa-let-7g-5p, hsa-miR-30c-5p, hsa-miR-155-5p, hsa-miR-760, hsa-miR-141-3p, hsa-miR-124-3p, hsa-miR-320a-3p, hsa-miR-1229-3p, hsa-miR-378a-3p, hsa-miR-30b-5p, hsa-miR-17-5p, hsa-miR-421, hsa-miR-93-5p, hsa-miR-30e-3p, hsa-miR-23b-3p, hsa-let-7b-5p,
hsa-miR-139-5p, hsa-miR-96-5p, hsa-miR-92a-3p, hsa-miR-24-3p, hsa-miR-769-5p, hsa-miR-98-5p, hsa-miR-148b-5p, hsa-miR-185-5p, hsa-miR-142-3p, hsa-miR-30a-5p, hsa-miR-9-5p, hsa-miR-143-3p, hsa-miR-27a-3p, hsa-miR-214-3p, hsa-let-7c-5p, hsa-miR-199a-3p, hsa-miR-342-3p, hsa-miR-324-3p, hsa-miR-766-3p, hsa-miR-25-3p, hsa-miR-16-5p, hsa-miR-181b-5p, hsa-miR-324-5p, hsa-miR-29b-3p, hsa-miR-26a-5p,
hsa-miR-140-3p, hsa-miR-128-3p, hsa-miR-296-5p, hsa-miR-21-5p, hsa-miR-186-5p, hsa-miR-145-5p, hsa-miR-23a-5p, hsa-miR-200c-3p, hsa-miR-203a-3p, hsa-miR-590-3p, hsa-miR-200b-3p, hsa-miR-15a-5p, hsa-miR-361-5p, hsa-miR-193b-3p, hsa-miR-151a-3p, hsa-miR-105-5p, hsa-miR-346, hsa-miR-20a-5p, hsa-miR-375-3p, hsa-miR-132-3p, hsa-miR-769-3p, hsa-miR-34a-5p, hsa-miR-374b-5p, hsa-miR-483-5p, hsa-miR-10a-5p,
hsa-miR-30d-5p, hsa-miR-877-5p, hsa-miR-1-3p, hsa-miR-15b-5p, hsa-miR-424-5p, hsa-miR-423-5p, hsa-miR-210-3p, hsa-miR-199a-5p, hsa-miR-196a-5p, hsa-miR-615-3p, hsa-miR-106a-5p, hsa-miR-122-5p, hsa-let-7i-5p, hsa-miR-182-5p, hsa-miR-223-3p

microRNA set: GO0034142 toll like receptor 4 signaling pathway
